Organism: Saccharomyces cerevisiae S288C
Source: Saccharomyces Genome Database phenotype annotations

Genes whose perturbation gives this phenotype (3):
- COX9 (cytochrome c oxidase subunit VIIa): null, classical genetics, mutant exhibits reduced induction of reactive oxygen species (ROS) accumulation in response to diclo PMID:21148204
- RIP1 (ubiquinol--cytochrome-c reductase catalytic subunit RIP1): null, classical genetics, mutant exhibits reduced induction of reactive oxygen species (ROS) accumulation in response to diclo PMID:21148204
- TPO1 (polyamine transporter TPO1): overexpression, classical genetics PMID:17362938

Phenotype: resistance to chemicals: increased (diclofenac)
Parent terms: is a resistance to chemicals: increased
